# Protein Synthesis: Threonine

Organism: Homo sapiens
Source: PathWhiz, Enrichment Map gene sets

Genes (80):
RPL30, RPS15A, RPS27, RPS2, RPL12, RPS11, RPL6, RPS13, RPS9, RPL29, RPL18, RPS24, RPL22, RPLP1, RPS21, RPL23, RACK1, FAU, RPLP0, RPL15, RPL35A, RPSA, RPS8, RPS3, RPL38,
RPL10, RPL8, RPS12, RPL37, RPL13, RPL31, RPL34, RPL39, RPL18A, RPS14, RPL24, RPS10, RPL13A, RPL36A, RPL32, RPL37A, RPS28, TARS1, RPS15, RPL36, RPS7, RPL7A, RPL10A, RPL14, RPL23A,
RPL27A, RPS16, RPL11, RPS4X, RPL9P8, RPL4, RPL41, RPS25, RPS3A, RPL17, UBA52, RPLP2, RPL21, RPS17, RPL5, RPS19, RPS6, RPS23, RPL27, RPL19, RPL3, RPS20, RPL28, RPS29, RPS18,
RPL7, RPS26, RPL35, RPL26, RPS5

Identifier: PW120525
